Organism: Mus musculus
Source: DIANA-TarBase v9

Targets supported by HITS-CLIP (7):
- Rpl6 (ribosomal protein L6)
- Nsd3 (nuclear receptor binding SET domain protein 3)
- Atg2b (autophagy related 2B)
- Nmt1 (N-myristoyltransferase 1)
- Myc (Myc proto-oncogene, bHLH transcription factor)
- Cmas (cytidine monophospho-N-acetylneuraminic acid synthetase)
- Kank1 (KN motif and ankyrin repeat domains 1)

microRNA: mmu-miR-764-3p
